axial blood vessel
Danio rerio, FishEnrichr library Phenotype GeneRIF

Set type: genes linked to the term through PubMed papers that mention both

Genes (10):
etsrp fli1 isl2a metap2b nus1 s1pr1 s1pr2 sulf1 vegfaa vegfc
